Organism: Homo sapiens
Source: KEA3, The Kinase Library library
Content: substrates predicted from peptide-array kinase motifs

Predicted substrates (721):
MYLK2, DCP1B, PLEKHA7, SOWAHB, DUOX1, CCZ1, CDR2L, CHRNA4, ATN1, PPP1R1B, CARHSP1, WDR13, TRPC6, CDT1, HPS3, HUWE1, HAUS6, TBX2, SRRM1, OSBPL5, CDK5RAP2, NCF1, MAP4K5, ZMYM3, KANK3,
AFF4, RASSF1, LEMD3, CPAP, USP35, OPHN1, ZFP36, MTMR2, ATXN2, PHF6, MIA3, COL17A1, ID3, SIPA1L1, ANKRD17, ZBTB46, DOCK6, ANKRD6, PKMYT1, CENPI, RBM39, NAB2, TNRC6B, H1-5, MAP7D1,
CCDC66, DST, ZNF219, MEX3C, GEMIN5, ZC3H3, PYGO2, LILRB3, BTBD7, CYS1, MMP14, FNBP4, PPP1R18, SHANK2, PPP2R5C, IRS4, ARHGEF7, ATF1, IL1A, SNIP1, PLEKHG3, ITPKB, MYBL2, PIK3AP1, DMTN,
FNDC3B, DSN1, BCLAF3, RBL2, KIF13B, SRC, SLC14A2, PPIP5K2, GFPT2, PCNX3, BICDL2, ID2, PHLDB1, KIFC2, NOXA1, POLQ, CLIP1, STK11, DLG5, TFAP2C, OSBPL3, ARID1B, SPEN, GLI1, TNRC18,
DENND4A, MYCBP2, HMGN3, INTS1, MSX1, RFC1, CDC23, SRSF3, GSS, LRRFIP1, CETN2, CEP41, LRRC1, FAM117B, HNRNPLL, ZNF106, KIF3A, CLIC6, GAS2L1, ATXN7, GPRIN1, TAL1, SLX9, UNC13B, RPAP1,
ESR1, NOP56, LTF, MKI67, BAIAP2L2, EFNB2, HELZ, UBR5, MAP3K1, BAG3, SPEG, CROCC, NFATC4, ASAP3, TFAP2E, SRSF1, CDKL5, FRMD4B, CWC22, GTSE1, CRTC1, CDC25A, PHLPP1, BLVRA, WEE1,
PREX1, MNX1, ANKRD34A, RPS6KA4, CREB1, GRK7, S1PR1, NIPBL, PAPOLA, RPS6, PLEKHG2, RBM4, ZC3H18, RARG, SCAF11, CCZ1B, RPGR, AQP2, PITPNM2, PGR, FOXK1, FMNL1, CACNB3, PAK4, PDE3A,
HEXD, IQCC, NEFM, SRSF6, CASS4, GLCCI1, PNISR, CCNO, PRKAR2A, XIAP, MYO1E, SLBP, NLGN2, CBARP, OBSCN, GLI2, CARD11, KMT2E, FOXK2, POLR1E, PRPF38B, RASD2, KIAA1671, CRYBG1, UTP20,
TSC22D4, CHKB, MAGI1, PLXNB1, HERC2, RCC1, CEP350, CLINT1, GATA4, CREBZF, TFAP2B, ZNF354A, GLYR1, EIF4ENIF1, SRSF2, SLC39A7, HDAC5, EIF4EBP2, DROSHA, DEF6, METTL14, EHBP1L1, CAMSAP3, MSL1, GABRB3,
HEXIM1, TOR4A, CDK11A, FOXP3, GPR161, RILPL2, AUTS2, RASIP1, ACTL6A, KIF2C, KIF1C, LEMD2, RGPD4, MPRIP, SRRT, PBRM1, HDAC4, LIMCH1, ZNF750, KLF3, RBM15, NSMCE4A, TNRC6A, RALA, PHF3,
MYL9, ATP2B1, NBEA, BCL2L11, PTOV1, SNPH, MAP2, ID4, RSBN1, ERMP1, PPP1R10, CAMSAP2, RANBP2, DCLRE1C, SLC4A4, ZDHHC8, ANK1, SETD1A, UBXN7, ARX, KIF1B, TMEM201, GRK3, KIF7, INO80E,
SAPCD2, PCYT1A, RRP1B, PEG10, HIVEP2, CAMKK1, KIF20A, PTPN5, CUL9, ARHGAP35, PLCL1, REM2, H1-1, ARHGEF26, BICD1, RGS14, DTNA, NCOR2, ARHGEF5, ANLN, MAFA, NKX2-5, SMARCC1, SIPA1L3, PCF11,
H1-2, RHBDF2, HIC1, MIA2, LRCH1, PLIN5, DCX, TASOR, FLCN, TPR, AKAP17A, H1-4, RALGAPA1, TTC7A, SARAF, FAM117A, RBM14, GANAB, PPIG, SMARCC2, RNF10, CDCA2, MIER1, MTMR14, PARP4,
ARHGEF37, PLEKHH2, KCNN2, MAP7, SPTBN1, PKD2, NUCLEOLIN, KRI1, MTCL1, P3H3, HNF1B, NAIP, ZNF532, SHANK3, ZSCAN29, LLGL2, EXPH5, SYNPO2, MUC5AC, NAPRT, TCOF1, HNRNPU, MAST1, PTPRF, PDE3B,
USP36, DUSP9, PIMREG, ZNF408, SMYD3, ARID1A, MLXIPL, AKAP12, PFKFB3, CCDC120, PHACTR4, DMXL1, UHRF1, PKN3, CENPA, TRA2B, AEBP2, CBX4, JCAD, UBA6, ABCB1, CTDSPL2, GATA3, PLEKHA5, UCKL1,
EOMES, VPS35, CDK12, FCAR, PPP1R13L, IRAG1, UBAC1, SOX9, MISP3, ASH1L, PRDM1, TBX18, PDZD2, NCOR1, KATNA1, BTBD10, TRIM2, SRSF10, FGD1, NKD1, PRKAR2B, OCIAD1, NOM1, MACROH2A1, AKAP13,
PKLR, LIMK2, CCDC14, SHKBP1, NHS, PLCL2, MAST4, PHACTR2, RNF217, YTHDC1, DLGAP4, LATS1, ZNF574, RASAL2, PPP1R9B, NOLC1, THRAP3, SCARF2, THOC6, ZNF212, MLLT6, RASAL3, CHAF1B, ROBO3, DCP1A,
DNTTIP1, CIRSR, SSTR5, CT83, ELAC1, TROAP, CFTR, PPIL4, RSRC2, RASGRP3, HDAC9, BAHCC1, FHOD3, PCDH1, KCNAB2, MYPN, USB1, DGKZ, DCUN1D5, RBM8A, BAZ1A, RIN2, RBM12B, TJP3, SCAF1,
BOP1, RRAD, RIPK1, ZNF473, CDK11B, PHRF1, MTCL2, GRK2, KIAA0319L, FAT4, MICALL2, ANKRD33B, SPECC1, SPN, ELL, TNFRSF1A, CGAS, ZNF331, TWIST1, CSPP1, NCOA5, DLG4, GRIN1, PLEKHA4, CDCA5,
KNOP1, TP63, GPR15, PROSER2, VCPIP1, PALLD, IRF2BP1, CYTH2, ATP1A1, MYRF, MEF2D, RUNX2, SYNM, SHANK1, MAP3K11, ESR2, SET, TNS1, TGM2, MACF1, SYNPO, FAAP100, CLASP2, APC, NFRKB,
RBBP6, CDC25B, PELI1, NUP93, PPP1R1A, GTF2I, ODF2, PPP1R3D, HIVEP3, ZC3H13, ABLIM3, ARHGAP11A, MINDY4, DSP, FANCE, CCAR2, PPP1R1C, IRF2BPL, ZNF318, BDP1, ASAP1, ZDHHC5, AQP5, LUZP1, ARGLU1,
SLAIN2, YEATS2, TMEM131, TACC2, SOBP, H1-3, SPTY2D1, VRK2, CHERP, TRIM3, SBSPON, SH2B2, ZNF521, SLCO4A1, SYNPO2L, GSE1, IRF2BP2, CCDC9, PJA1, HR, LHX2, KMT2B, ZNF638, TERF2IP, ARID4B,
ANAPC1, GRAMD1B, RBM15B, PRR14, SRSF11, BICRA, TRPS1, SACK1E, WDR17, PLEKHN1, PML, STRIP2, DGAT1, MTX1, TAGAP, SCRIB, USP30, BOD1L1, TOR1AIP1, VILL, SGIP1, CDC42BPG, KDF1, RBM23, ACSS2,
IFRD1, ATOSB, SACK1H, PITPNB, CDK17, TJP2, CIT, HERC1, RLIM, ZC3H12A, KCNK9, SPIRE1, ZNF711, SRRM2, PCM1, CTNND1, DESI1, P2RY2, SYN1, KCNH2, CLASP1, RIMBP2, TGIF1, MATR3, PPME1,
DAB1, TRA2A, DCLK1, SNX11, SYNE4, ARHGAP45, SCX, BCL7C, TFAP2A, SYDE1, FLNA, SAP130, RNPS1, TRPC3, GFPT1, CEP170B, CAMSAP1, SSB, UBR4, CLK3, ATXN7L2, INO80C, PDS5B, RARA, PROB1,
NOC2L, SUN2, KPNA1, WNK1, UBE2O, OIP5, PRP4K, ENOX2, PRDM2, CEP135, CXCL16, TTN, COIL, SLC6A15, PCDH17, DONSON, DCLK2, ZFP91, ZZZ3, MYO1F, EI24, DAB2IP, SAMD11, SORBS2, PPP2R5D,
BBX, BRMS1, CDK13, FOXO1, COBLL1, KCNK2, FXYD1, GON4L, CEP170, EXO1, LBR, AMOTL2, ULK1, NSD1, SALL3, REXO1, TBC1D9, PRICKLE3, MAP4, CEP164, HOXD9, PLEKHA6, KANK1, HJURP, BSN,
PTPN12, WRNIP1, EZHIP, SUGP1, ARHGAP9, KIF21A, KDM1A, EPS8L1, HNRNPUL2, MTMR3, DMD, CDR2, FAF1, BCL3, IFNAR2, SETD2, HSD17B11, TCF20, MAST3, ETV6, CHN2, KMT2C, SIRT6, TRIOBP, PLK4,
KCNK3, SELENON, PRRT3, DISP2, SLC38A12, TOP3B, EMD, EPB41L4B, GABRB1, TBKBP1, RASGRP2, TBX21, TNNI3, WDR4, MYBPC2, CCDC6, KMT2A, BCLAF1, HNRNPUL1, TJP1, MAGI3

Kinase: CLK1 (CDC like kinase 1)
